autosomal dominant intellectual developmental disorder type FRA12A
Drosophila melanogaster, Alliance of Genome Resources disease annotations

An autosomal dominant intellectual developmental disorder that has material basis in heterozygous expanded CGG repeat in the 5-prime untranslated region of the DIP2B gene on chromosome 12q13.

Identifier: DOID:0061049
Synonyms: intellectual disability, FRA12A type; mental retardation, FRA12A type
Parent terms: is a autosomal dominant intellectual developmental disorder; is a chromosomal disease
Evidence codes: IEA electronic annotation

Associated genes (1):
- DIP2 (DISCO Interacting Protein 2): implicated via orthology, IEA based on DIP2B (Hsa)
